Myelofibrosis
Homo sapiens, DisGeNET, all sources

UMLS: C0026987
Class: Neoplastic Process

Score 0.3 or more (4):
- MPL (MPL proto-oncogene, thrombopoietin receptor)
- CALR (calreticulin)
- JAK2 (Janus kinase 2)
- TET2 (tet methylcytosine dioxygenase 2)

Score 0.1 to 0.3 (8):
- GATA1 (GATA binding protein 1)
- MYB (MYB proto-oncogene, transcription factor)
- NCOR2 (nuclear receptor corepressor 2)
- ABL1 (ABL proto-oncogene 1, non-receptor tyrosine kinase)
- BCR (BCR activator of RhoGEF and GTPase)
- CD34 (CD34 molecule)
- JAK1 (Janus kinase 1)
- THPO (thrombopoietin)

Score below 0.1, mostly text-mined (151):
SOAT1 TGFB1 ASXL1 STAT5A STAT5B SRSF2 HMGA2 EPO CXCL8 MVD TP53 CDKN2A FN1 GLI1 TNFRSF11B PDGFRA PRB1 CXCL12 AURKA TNF CXCR4 VPS45 CD177 DERL1 AKT1
ALB RUNX1 CD47 CSF3 DNMT3A ETV6 FGF2 FGF3 FLT1 FLT3 IFNA1 IFNA2 IFNA13 IFNG IRAK1 PDGFRB PIK3CA PIK3CB PIK3CD PIK3CG SCT TAC1 VEGFA WNT1 WT1
NOG NBEAL2 FXYD5 INTS2 MPIG6B LINC01152 H3P10 ALPI ALPP ERGIC1 XIAP STS BMP6 CDK2 CDKN2B CHI3L1 CHIT1 CRP CSF3R CTNNB1 CUX1 DAPK1 ATN1 EDA ELN
EZH2 FZD2 GABPA NR3C1 HMGA1 HP HPGD HSPB1 HSPB2 IAPP IDH1 IDH2 IL1A IL1B IL1RN IL2RA CXCR2 KIT KRT7 LEP LEPR LIG3 LOX MMP8 NFE2
NFE2L2 NRAS PAEP ABCB1 PLK1 MAPK8 PTH PTHLH RARB RARS1 RPS14 SELP SLCO2A1 SPARC SPP1 STAT1 STAT3 TAL1 TGFBR1 THBS1 THBS2 THY1 TLR4 TNFRSF1B TPO
VDR ZMYM2 SHOC2 GFI1B IL18R1 HSPB3 SOCS3 MYOM2 EBI3 MRPL28 SUB1 TBC1D9 SF3B1 SETBP1 INTS1 SGSM3 NXT1 PYCARD TBK1 SCLY CIP2A BORA PRSS27 MAGT1 BMF
H3P9
